Organism: Homo sapiens
Source: miEAA, MNDR precursor

microRNAs (11):
- hsa-mir-224
- hsa-mir-186
- hsa-mir-106a
- hsa-mir-195
- hsa-mir-502
- hsa-mir-1911
- hsa-let-7i
- hsa-let-7d
- hsa-mir-140
- hsa-mir-197
- hsa-mir-99b

microRNA set: Hypersomnolence idiopathic
